Organism: Sus scrofa
Source: Gene Ontology annotations
Aspect: biological process
Evidence codes: IBA biological aspect of ancestor; IEA electronic annotation

Genes annotated directly (2):
- PTPRO (protein tyrosine phosphatase receptor type O): involved in, IBA; IEA
- EMP2 (epithelial membrane protein 2): involved in, IEA

Further genes annotated to more specific terms (1):
- F2R (coagulation factor II thrombin receptor)

GO term: regulation of glomerular filtration
Any process that modulates the frequency, rate or extent of glomerular filtration. Glomerular filtration is the process in which blood is filtered by the glomerulus into the renal tubule.
Identifier: GO:0003093
Parent terms: is a regulation of renal system process
Regulates: regulates glomerular filtration
Child terms with annotated genes: negative regulation of glomerular filtration (1)
